NAIP
Homo sapiens, Harmonizome dataset Pathway Commons Protein-Protein Interactions

NLR family, apoptosis inhibitory protein. This gene is part of a 500 kb inverted duplication on chromosome 5q13. This duplicated region contains at least four genes and repetitive elements which make it prone to rearrangements and deletions. The repetitiveness and complexity of the sequence have also caused difficulty in determining the organization of this genomic region. This copy of the gene is full length; additional copies with truncations and internal deletions are also present in this region of chromosome 5q13. It is thought that this gene is a modifier of spinal muscular atrophy caused by mutations in a neighboring gene, SMN1. The protein encoded by this gene contains regions of homology to two baculovirus inhibitor of apoptosis proteins, and it is able to suppress apoptosis induced by various signals. Alternatively spliced transcript variants encoding distinct isoforms have been found for this gene. [provided by RefSeq, Jul 2008] (NCBI Entrez Gene Database, 4671)

Link: http://www.ncbi.nlm.nih.gov/gene/4671
Set type: interacting protein
Association: protein-protein associations from low-throughput or high-throughput protein-protein interaction data
Measurement: association by data aggregation

Genes (317):
ABCA1, ABCA9, ABCB1, ABRA, ACACA, ACACB, ACTC1, ADAMTS20, ADNP, AGK, AGPAT1, AHNAK, AHNAK2, AIFM2, AJAP1, ALPK3, ANLN, AP4B1, ARFGAP1, ARG1, ARID4B, ARID5B, ATM, ATP5F1C, ATP5PO,
ATP6V1D, BAHCC1, BICRA, BPTF, BRD10, BRWD1, BUB1, C4A, CACNA1G, CALCOCO2, CALD1, CASP9, CAVIN3, CBFB, CCM2L, CDC26, CDC42EP1, CDK5RAP2, CDV3, CENPV, CEP170, CEP55, CFAP91, CFL1, CHAF1B,
CKAP4, CLEC11A, CLSTN1, CNOT11, CNOT4, CNTN5, COMMD1, CPSF2, CROCC, CSF1, CSMD2, CTBP1, CTR9, CYBA, CYP2U1, DACT1, DDX24, DDX47, DDX51, DENND3, DENND6B, DHX58, DIABLO, DIP2B, DIRAS2,
DNAH8, DNAJB12, DPM1, DUSP15, DYNC1LI1, DYNLRB1, EHHADH, ELFN1, EP400, EPC1, ERBIN, ERP44, ETV3, ETV6, EXOSC1, FAF2, FAM117B, FANCM, FASTKD1, FERMT3, FLNA, FN1, FOSL2, FOXC2, FRMD6,
FRMPD4, FZD10, FZR1, GABRR1, GEMIN5, GFPT1, GPR158, GSK3B, GTF3C4, H1-1, H2AC4, H2AZ1, H2BC14, H3-3A, HADHB, HCFC2, HECW2, HIRA, HK1, HNRNPC, HOXA10, HOXB5, HPCA, HSD17B4, HSPB1,
IGF2BP2, IL16, IL1B, IMMT, INSM1, ITGAL, JUN, KALRN, KANK2, KARS1, KCNG3, KIAA0319, KIF12, KIF20B, KLF10, KMT2A, LBX2, LCN12, LGALS1, LGALS7B, LIMS1, LOX, LRP1B, LUZP1, MAGEB10,
MAGI1, MAP1A, MAP3K1, MAP3K5, MAP3K7, MAP7D1, MAST4, MATN4, MAX, MCF2L2, MCM4, MCTP2, MED12L, MFHAS1, MIB1, MIDEAS, MRGBP, MRPL14, MRTFA, MTRF1, MUC3A, MUC5AC, MYC, MYO18A, MYO1D,
NAV3, NCOR1, NCOR2, NFIL3, NLRC4, NOMO2, NPC1L1, NPR1, NPTX2, NRDC, NUP98, OBSCN, OPHN1, OTUD4, PADI2, PALD1, PCBP2, PDHA2, PDLIM4, PDS5B, PFDN2, PGD, PHF20, PHF6, PITX2,
PKM, PLA2G4A, PLEKHH1, PLOD2, PML, POLG, POLR3A, POP4, PPA2, PPIP5K2, PPP2R3B, PREX2, PRG4, PRKAR1B, PRR11, PRRC2A, PSMA3, PSMC1, PSMD2, PTBP1, QPCTL, RAB11FIP5, RAD50, RAG1, RALGAPA1,
RBFA, RBFOX2, RBM10, RBM39, RFX7, RIMS2, RPL26L1, RPP30, RPRD2, RPS16, RPS2, RPS21, RPS27L, RRM1, RRP1B, RUNX1, RUNX2, SACS, SAMD9L, SBNO2, SDF4, SDHA, SEC11C, SERPINH1, SETX,
SGO2, SH3RF1, SHANK2, SHE, SIPA1L3, SLC25A10, SMARCA5, SMC6, SMTN, SMYD4, SNRPD2, SNRPF, SNX19, SPATA31H1, SQOR, ST6GALNAC6, SUCLG1, SUCLG2, SYNE1, TAF2, TBL2, TDG, TENM2, TEX2, TMEM131L,
TMPRSS11A, TNFRSF18, TNPO1, TNR, TNS2, TPH1, TPP1, TRABD2A, TRAK1, TRAP1, TRPM1, TRRAP, TUBA4A, TUBB3, TUBB6, TUFM, TXN, UBA1, UBA52, UBTF, UQCRFS1, USP10, USP36, USP48, WDFY3,
WIPF1, XAF1, XKRX, XYLT1, YAF2, ZBTB18, ZBTB40, ZC3H18, ZC3H7B, ZFHX3, ZNF106, ZNF354B, ZNF541, ZNF586, ZNF703, ZNF740, ZZEF1
